microRNA set: RAD9A
Species: Homo sapiens
Database: miEAA, miRTarBase mature

microRNAs (2):
- hsa-let-7d-5p
- hsa-miR-196a-5p
